# eukaryotic 48S preinitiation complex

Organism: Gallus gallus
Source: Gene Ontology annotations
Aspect: cellular component
Evidence codes: IBA biological aspect of ancestor; IEA electronic annotation

The protein-ribosome-tRNA complex that has just recognized the start codon of a capped mRNA. It is composed of the small ribosomal subunit, eukaryote initiation factors (eIF) eIF3 complex, eIF1, eIF1A, eIF2-GDP, eIF4 complex and initiatior-methionine-tRNA. Recognition of the start codon triggers downstream steps in the pathway, including eIF1 dissociation; Pi release from eIF2; and conversion to the closed, scanning-arrested conformation of the PIC.

Genes annotated directly (1):
- EIF2S1 (eukaryotic translation initiation factor 2 subunit alpha): part of, IBA

Genes annotated directly: part of, IEA (14):
EIF3B, EIF3J, EIF3E, EIF1, EIF3A, EIF3K, EIF3L, EIF3D, EIF3G, EIF3H, EIF3I, EIF3F, EIF3M, EIF1AX

Identifier: GO:0033290
Synonyms: eukaryotic 48S pre-initiation complex
Parent terms: is a cytosolic translation preinitiation complex
